Pneumocyte, Lung, Renal adenocarcinoma
Mus musculus, CellMarker 2.0

Cell Ontology: CL:0000322
Papers: Tumor vessel co-option probed by single-cell analysis. Cell reports 2021 (PMID 34133923)
Tissue: Lung
Condition: Renal adenocarcinoma

Marker genes (1):
- Pdpn (podoplanin): experiment (PMID 34133923)
